# E4F1

Organism: Homo sapiens
Source: miEAA, NPInter mature

microRNAs (34):
hsa-miR-378e, hsa-miR-129-2-3p, hsa-miR-6893-3p, hsa-miR-22-3p, hsa-miR-370-3p, hsa-miR-331-3p, hsa-miR-422a, hsa-miR-378a-5p, hsa-miR-129-5p, hsa-miR-378h, hsa-miR-378c, hsa-miR-326, hsa-miR-10b-3p, hsa-miR-10a-3p, hsa-miR-378f, hsa-miR-329-3p, hsa-miR-378b, hsa-miR-378i, hsa-miR-146b-5p, hsa-miR-146a-3p, hsa-miR-200a-5p, hsa-miR-532-3p, hsa-miR-362-5p, hsa-miR-1306-3p, hsa-miR-330-3p,
hsa-miR-7153-5p, hsa-miR-193b-3p, hsa-miR-212-5p, hsa-miR-141-3p, hsa-miR-217-5p, hsa-miR-490-3p, hsa-miR-103a-2-5p, hsa-miR-378d, hsa-miR-147b-3p
